Organism: Homo sapiens
Source: Enrichr library HuBMAP ASCTplusB augmented 2022
Set type: marker genes of a cell type
Resource: https://hubmapconsortium.github.io/ccf-asct-reporter/

Genes (102):
- NOTCH4 (notch receptor 4)
- HPSE2 (heparanase 2 (inactive))
- EDNRB (endothelin receptor type B)
- PLVAP (plasmalemma vesicle associated protein)
- RCSD1 (RCSD domain containing 1)
- LEFTY2 (left-right determination factor 2)
- OLFML1 (olfactomedin like 1)
- COL6A6 (collagen type VI alpha 6 chain)
- ELN (elastin)
- SFRP2 (secreted frizzled related protein 2)
- ITGA8 (integrin subunit alpha 8)
- HMCN2 (hemicentin 2)
- ATP1A2 (ATPase Na+/K+ transporting subunit alpha 2)
- FMO2 (flavin containing dimethylaniline monoxygenase 2)
- KCNA5 (potassium voltage-gated channel subfamily A member 5)
- ASPN (asporin)
- CCL21 (C-C motif chemokine ligand 21)
- DCN (decorin)
- TIE1 (tyrosine kinase with immunoglobulin like and EGF like domains 1)
- PODN (podocan)
- ROBO2 (roundabout guidance receptor 2)
- CLEC1A (C-type lectin domain family 1 member A)
- CACNA1C (calcium voltage-gated channel subunit alpha1 C)
- POU2AF1 (POU class 2 homeobox associating factor 1)
- HEPH (hephaestin)
- CD36 (CD36 molecule (CD36 blood group))
- SGCA (sarcoglycan alpha)
- ARHGEF15 (Rho guanine nucleotide exchange factor 15)
- CIITA (class II major histocompatibility complex transactivator)
- FLT1 (fms related receptor tyrosine kinase 1)
- GPR34 (G protein-coupled receptor 34)
- C7 (complement C7)
- ADH1B (alcohol dehydrogenase 1B (class I), beta polypeptide)
- ADCY4 (adenylate cyclase 4)
- OGN (osteoglycin)
- ERG (ETS transcription factor ERG)
- ECM2 (extracellular matrix protein 2)
- ZNF366 (zinc finger protein 366)
- SMOC2 (SPARC related modular calcium binding 2)
- APLNR (apelin receptor)
- CSF1R (colony stimulating factor 1 receptor)
- SPARCL1 (SPARC like 1)
- TAL1 (TAL bHLH transcription factor 1, erythroid differentiation factor)
- RUNX1T1 (RUNX1 partner transcriptional co-repressor 1)
- SHROOM4 (shroom family member 4)
- MEOX2 (mesenchyme homeobox 2)
- PRELP (proline and arginine rich end leucine rich repeat protein)
- PRG4 (proteoglycan 4)
- DIPK2B (divergent protein kinase domain 2B)
- KDR (kinase insert domain receptor)
- RASL12 (RAS like family 12)
- SCN7A (sodium voltage-gated channel alpha subunit 7)
- VWF (von Willebrand factor)
- REM1 (RRAD and GEM like GTPase 1)
- GJA4 (gap junction protein alpha 4)
- RAMP3 (receptor activity modifying protein 3)
- ADAMTSL2 (ADAMTS like 2)
- A2M (alpha-2-macroglobulin)
- MGP (matrix Gla protein)
- OMD (osteomodulin)
- PLA2G5 (phospholipase A2 group V)
- CD34 (CD34 molecule)
- PDGFRB (platelet derived growth factor receptor beta)
- GPC3 (glypican 3)
- JCHAIN (joining chain of multimeric IgA and IgM)
- CMKLR1 (chemerin chemokine-like receptor 1)
- IGF1 (insulin like growth factor 1)
- EGFL6 (EGF like domain multiple 6)
- FGD5 (FYVE, RhoGEF and PH domain containing 5)
- CASQ2 (calsequestrin 2)
- FCGR2C (Fc gamma receptor IIc (gene/pseudogene))
- ABCA6 (ATP binding cassette subfamily A member 6)
- COL6A5 (collagen type VI alpha 5 chain)
- TMPRSS2 (transmembrane serine protease 2)
- AQP1 (aquaporin 1 (Colton blood group))
- C1QTNF7 (C1q and TNF related 7)
- APOD (apolipoprotein D)
- PLN (phospholamban)
- TBX4 (T-box transcription factor 4)
- DKK2 (dickkopf Wnt signaling pathway inhibitor 2)
- ROBO4 (roundabout guidance receptor 4)
- GAS7 (growth arrest specific 7)
- GDF10 (growth differentiation factor 10)
- COX4I2 (cytochrome c oxidase subunit 4I2)
- DPT (dermatopontin)
- PRDM16 (PR/SET domain 16)
- CLEC3B (C-type lectin domain family 3 member B)
- EMCN (endomucin)
- ENPP2 (ectonucleotide pyrophosphatase/phosphodiesterase 2)
- FCGR2B (Fc gamma receptor IIb)
- SLC34A2 (solute carrier family 34 member 2)
- PGR (progesterone receptor)
- AEBP1 (AE binding protein 1)
- LGR6 (leucine rich repeat containing G protein-coupled receptor 6)
- FHL5 (four and a half LIM domains 5)
- HLF (HLF transcription factor, PAR bZIP family member)
- ACE (angiotensin I converting enzyme)
- CD93 (CD93 molecule)
- MYH11 (myosin heavy chain 11)
- SPON1 (spondin 1)
- CSF3R (colony stimulating factor 3 receptor)
- DES (desmin)

Gene set: Smooth Muscle Cell Of trachea - Respiratory System
